Organism: Homo sapiens
Source: Harmonizome dataset Pathway Commons Protein-Protein Interactions
Set type: interacting protein
Association: protein-protein associations from low-throughput or high-throughput protein-protein interaction data
Measurement: association by data aggregation

Genes (1273):
EPPK1, TAOK2, MRE11, TOP1, NDUFV2, MSN, CAPZB, NME7, UPF2, NHERF1, PGK1, UBE2L3, CLIC2, LRRC59, PTPN11, MCM5, PCBP1, PUF60, LYZ, PDX1, TBK1, MYLK, ATP5F1C, PSMD11, MCM3,
CSNK2A1, NACA, BLVRB, ENO1, CSNK1A1, ST13, SIPA1, ZW10, TUBGCP4, LSM12, KRT8, PSMB5, KIDINS220, EIF3F, CTSD, DDX21, RPS16, MYH10, RPS6KA4, MAPK8, SH3GL3, SYNPO, GSK3B, CAVIN1, TRIP13,
SCRIB, RPL38, NAT10, MARCKS, NIP7, CTNND1, CFL1, FARSA, HNRNPUL1, CNBP, ACSM3, HIGD1A, EEF1E1, EPB41, ARF4, CSE1L, RAE1, PPP2R1A, TMED2, RPL31, HUWE1, NUP188, ERO1A, DGKZ, CTNNA1,
IQCB1, EPN1, USP39, PRMT1, MCM2, PSMG2, DLD, TUBB1, PPL, KRT15, FAM120A, CASP8, PYCR2, KPNA2, EIF4A1, PAWR, VDAC1, OAT, LDOC1, POLR1A, FKBP1A, H2BC9, CASP7, PLCG1, WDR1,
RPL11, RPS21, HEATR1, ANXA1, NME2, HBZ, H2BC5, KTN1, GSTP1, CELF2, SND1, SUB1, HIP1, RAD50, GCN1, UBR4, DTD1, CANX, PIM1, STIP1, MAPK14, DDX5, RAI14, TPI1, CLTB,
GNAI3, TUBG1, EIF2S3, PHB1, SEC23B, LDHA, DEDD, PDCD10, ABLIM1, YBX1, SERPINB12, DNAJB1, DNM1L, PNN, CAPRIN1, FN1, MYO1C, ACAA1, UTP18, BASP1, H2AZ2, PSMD9, ITGA5, RAB14, MDN1,
IGF2BP3, BBS1, RPL4, RUVBL1, GAR1, SET, COPG1, MARK3, DST, PPIB, DIMT1, DDB1, XRCC6, H1-1, TGIF2LY, AIMP1, IPO7, FLG2, PPIF, STK33, SF1, MYL6, PPP1CA, MOGS, CLIC5,
KRT13, PSMD2, UBE2N, KRT6B, VCAM1, HRNR, ARPC4, NUAK1, JAK2, CENPF, ASNS, EXOC8, BYSL, FUBP1, ARPC5, SMC2, NUP210, MYL12A, CTNNB1, ABLIM3, ILF3, ARHGAP1, RPS6KA6, DHX30, LRBA,
LCP1, PPP6R3, HSP90B1, EIF4H, RAP1B, EIF6, AURKA, ACTN2, SLIRP, LASP1, MAPK8IP3, UBE2M, SNRPA1, PHB2, RPL21, TARS1, RPL28, DCD, LDHB, KRT17, NDUFA2, PRKCE, MYH14, ACTN3, MYO6,
ALDH18A1, TPR, CDK1, DDX3X, PKN2, TCP1, NUDC, ALK, VCP, COMT, MYL12B, U2AF2, FARSB, PSMA3, H1-3, INPP4B, USP32, TUBA1A, PSMB6, SARS1, SEC16A, ASAH1, RPS14, KRT2, RTCB,
PAFAH1B2, COPB1, HNRNPC, SHC1, SART3, DHX9, DSP, ANP32B, BROX, VCL, IRF7, DARS1, MPRIP, SERBP1, TK1, RAB5C, RCC1, KRT14, EPHA1, CTTN, DYNC1I2, FERMT3, CDK2, PABPC4, UQCRC1,
RSU1, NDUFA5, RTRAF, AHSG, ACOT8, CDC5L, LYPLA1, HNRNPA2B1, CTSH, HACD3, PKD1, BOLA2, MYH11, GALK1, CALCOCO2, TFAP2A, ARPC1A, GLRX3, PRDX6, RPS19, SEPTIN2, SF3B4, RPL13A, SF3A3, IQGAP1,
HSPA5, PPP1CC, PTK2B, HNRNPH2, DYNC1H1, PAICS, PPIH, RPL37A, NCBP1, RPS10, SERPINH1, CCT6A, PSMD1, ATF2, CCM2L, MARS1, TIMM44, H2BC12L, PMVK, SUMO1, PES1, SPTAN1, NME2P1, SYNCRIP, TNPO2,
HADHA, ACTB, ITPR3, FDFT1, CD44, EIF5A, PSMC1, GSTM1, HMGB2, TNFRSF1B, CFTR, CSNK2B, PPP1R9B, FN3K, IDS, ARF6, SNRNP40, BBS2, YES1, YWHAE, KRT6A, TPM4, SMARCA4, EWSR1, RPS13,
RPS12, PSMD3, TALDO1, CPSF7, GAK, TTC9C, SRM, SACK1H, OPA1, ILK, NHP2, CHMP2A, PSMD13, SMAP2, PRKAR2A, TMX1, BCAP31, RPL27A, RAB11A, PGAM1, RPS26, PFN1, SLC3A2, USH2A, TRO,
LARP1, AAK1, PPP1CB, THOC2, MAP2K7, RPL3, HEBP2, ATP2A2, QKI, PRKAA2, HSPA1L, IRS4, NPM1, PRKDC, TBC1D15, CALU, MRPL39, NOS2, HNRNPR, RPL30, CAMK2D, JAK3, RPS3, BBS4, TUBA1C,
CAMK2G, HMGA1, SOCS5, KRT77, UPF1, ABCE1, XRCC5, HRAS, DDR1, PRDX2, GTF3C4, RPS6, DDX42, PDLIM5, HEBP1, PIPOX, RAN, TGM3, RPL6, EIF3K, ERLIN1, ACTBL2, RUVBL2, RPL35, NUMA1,
HK2, SNRPB, GP1BB, KRT19, GTPBP4, PDCD6, TUBA4A, EEF1A1, HTRA1, ARPC2, VAMP8, YTHDC1, TXNDC11, USP42, RHPN2, HMGB1, DBN1, GSTO1, CAP1, PABPC1, DUT, RNH1, EIF5B, STON2, PRKAG2,
MCC, SFXN1, DLST, EIF3H, NAPG, SRPK1, ACADVL, DYNLL1, KRT80, CHLSN, CAMK2A, PDLIM7, PAFAH1B3, RAB2A, RPL22, KRT74, STAU1, PRPF19, CNDP2, HSPG2, AP2A2, QARS, DNAJB6, ALDH1B1, LUC7L2,
HNRNPA3, TTLL12, ACTN1, RPS8, LRRC47, ANKRD18A, GRB2, TSC2, PPP2R5E, TLN1, JUP, ALDH3A2, UBE2NL, KRT16, PGM2, SEC31A, BAG6, SNRPD2, HSPD1, RPL18, RPL35A, ATP6V1B2, EEA1, ANXA3, HSP90AB1,
AP2B1, GPI, MTHFD1, GDI2, TP53BP1, HBG1, RPN1, EEF1B2, PYGB, GSN, GSK3A, PSMA2, PDIA4, LONP1, MSH6, ALYREF, BMP2K, SLC25A3, FLNB, CYCS, RPL18A, MYO1B, NSUN2, FLNC, VAV2,
DAGLB, SRP9, MYH2, PUS1, CLIC1, CPSF6, ACTR3, H1-10, SMC6, PDHA1, SNRNP200, MYH13, RPL13, EEF1A2, DHX16, SFN, SMU1, OLA1, TNPO1, SPR, HDHD5, DNAJC13, POLR2E, PSMB4, SF3B3,
MVP, H1-2, P4HB, RPS6KA3, RACK1, IKBKE, RPL24, RPL23, PA2G4, NUP155, LGALS3BP, SLC25A4, SSBP1, TXN, CAD, NDUFS3, TIA1, CDK13, ESD, DSC1, VPS35, TXN2, EPHB3, LIMA1, CCT4,
FUS, NIPSNAP1, PRDX5, SEC61B, EMG1, WDR36, PLS3, HSPH1, ATP5PO, PPT1, IPO4, PELP1, PGAM5, RPL32, TUBB6, UQCRC2, CASP3, COL8A1, GLS, ATP5F1B, H1-6, SSB, TRIM25, IGF2BP1, RPA2,
USP15, RPL29, RPL5, EPS15, MTIF2, GNB1L, HNRNPDL, IMMT, RRBP1, CLNS1A, PRKAB2, TSG101, RPL7, H3C2, RPS6KA1, CNN2, PSMD6, FEN1, PCM1, KRT9, EED, S100A8, GLUD1, NAA38, TNK1,
COPB2, YBX3, RPS27, SLC25A12, DNAJA2, MARK2, NAPA, RANBP2, NIF3L1, HNRNPK, PHGDH, STOM, DNAJC10, CLTC, NONO, IDH1, BCLAF1, PLEC, PAN2, RBM12, DSG1, RPS3A, PSME3, UBA52, ITSN2,
SFPQ, TFRC, LUZP1, TXNDC5, EIF3D, CRKL, APOE, MRPL13, ARF5, ACAT1, ACTN4, NDUFS1, CCT7, PTGES3, TRAP1, EZR, AP3D1, YWHAG, FKBP4, SOS1, MAP3K5, NQO2, ETFA, RPS7, CORO1B,
MPP1, PRPF4, NAA15, GEMIN4, ARAP1, FLOT1, TUBA3C, FRAT1, GRWD1, NARS1, ACLY, APOB, GYS1, KRT10, CNOT1, POT1, SRSF1, H2AC19, UBB, ATP2A3, DAB2, U2AF1, PSMB3, KRT78, TUFM,
MCM6, RPS4X, PCMT1, PKN1, PIGK, EIF5, FLNA, RPS6KB2, LRRFIP2, AARS1, HSPA8, PRPS2, RPL27, GTF2I, THRAP3, G6PD, ACTA2, GART, MDM2, BAG2, VAV3, CBL, HNRNPU, RPS25, DHX29,
DLAT, ZNF326, TNK2, HDAC6, SQOR, KANK2, IDI1, PDE4DIP, SLC2A1, LMNB1, PDPK1, KRT72, SYNE1, MYH3, GNL3, HNRNPUL2, GOLGB1, RPS15A, DYNC1LI1, PTPRK, SF3B1, VAPA, CALR, TCHP, DCPH1,
TUBB3, NME1, RPL10A, CDK5, RPL19, CLEC3B, YTHDF2, PSMD12, INSL6, SMARCA5, TPM3, ANP32A, BZW1, TNIK, GRN, PDIA6, RAP2C, RPL23A, STXBP3, ARFGEF2, ERLIN2, SAR1A, CFL2, SMCHD1, COPA,
PNP, HYOU1, ALDOC, DDX6, PRXL2A, TMED9, BZW2, PRKCD, ATP1A1, SPECC1, POLR1C, ARCN1, HSP90AA1, MARK4, TPM1, RPS9, MARK1, STK3, EIF3I, PSMB2, YARS1, PDIA3, PRDX1, H1-5, DDX20,
HNRNPH1, FBXO22, FKBP3, ANXA5, MYDGF, SCIN, APMAP, MYO1A, GSTM3, AZI2, ITGA4, RAB11B, TRIM28, SURF4, NOP56, ACOX1, IKBKG, PSMC4, RAP2B, TANK, RPS18, BBS7, MSI2, GEMIN5, AP2S1,
SERPINE1, CCT3, DES, STAT5B, EIF4G1, TMOD3, PSMG1, MACF1, TBKBP1, KYNU, ACO2, PRKCA, FH, ILF2, AURKB, SAR1B, APRT, PFKP, AGFG1, CORO1C, ALB, CKAP5, PDHB, C1QBP, RPL7A,
EIF4B, XRN2, EP300, PICALM, YBEY, GLUD2, AHCY, CD59, HK1, NOP58, CBX3, MED14, ESYT1, TYMS, PSMC2, CALM1, KRT7, SNAP29, RPS2, PSMC6, TRADD, SCAP, SIK2, SEPTIN7, FLII,
CEP250, EPS15L1, TFG, PI4KA, RPS20, PPP2R2D, PPID, RPL8, ABAT, NDUFA9, AIMP2, MIF, YWHAH, PSMB1, HNRNPL, ACTR2, TUBB, PLCB2, ACTG1, EIF4A3, FERMT2, LARS1, RAB7A, TUBB2A, KRT1,
UBC, BSG, HNRNPA1, PLCB3, IARS1, CCT5, CHD4, ITGB1, GOLGA7, SLC25A1, EGFR, OTUB1, MRPL43, SPECC1L, LARP4B, XPO5, SRP14, COPE, LYPLA2, GOLGA2, HBA2, ECPAS, HNRNPAB, H2AC1, PSMD4,
RARS1, HDAC1, MCM4, SNRPB2, SEC22B, HTATSF1, RALY, MAPK1, NIPSNAP2, GSTK1, SGPL1, PPP3CA, SMC1A, APEX1, DDX1, MYL3, MELK, MRPS28, EDC4, ARHGEF1, CACYBP, TIMM9, SRSF3, SNAP23, PIAS4,
RBBP7, PDCD5, ANXA2, PSMA5, RAB2B, ANKHD1, GNB1, HSPA4, GMFB, RAB10, HSPA9, NAP1L1, ARG1, ZNFX1, CCDC85B, HNRNPD, ALDOA, RAC1, CCNT1, ATIC, NEXN, ARHGAP9, S100A2, CCT2, EEF1G,
CUL3, TUBA1B, HP1BP3, SMC4, LMNA, PPP1R12A, HADHB, PTPN1, TMED10, CASP6, PKP2, MRTO4, ACTG2, YWHAB, DDX47, VASP, CDH1, RCC2, IPO5, YWHAQ, RPLP1, PSMA6, SIK3, MET, CCNI,
MAP3K1, RPS15, RPS5, MYH7, ACTL6A, CAT, SRSF9, PRPF8, MYO3B, SEPTIN11, HSPE1, VDAC2, RANBP1, SSRP1, H2AC13, STRAP, STK4, VPS45, ATAD3A, CDK3, RPS28, RPL12, EXOSC10, KARS1, ERP44,
GARS1, CCAR1, PRKCB, SF3B2, MYL4, NUP205, HGS, ORC5, GRPEL1, SAFB2, TRAPPC3, ABCD3, GANAB, DHX15, RPS29, CBR1, ANXA6, FSCN1, ERP29, MAP1B, H2AX, H2BC11, PSMC3, S100A6, TACSTD2,
GIT2, PFKL, MYLK2, SRSF10, TROAP, NSDHL, PSMC5, STX4, RPN2, MEP1B, MAP2K4, RPLP0, USP6, SUPT5H, AHNAK, RANGAP1, RFC2, PCK2, HSPA1B, PTBP1, RPL15, PIK3R2, CYC1, ACTC1, ESYT2,
SHMT2, RAB35, GALE, PPM1B, RTN4, HNRNPF, EPRS1, MTREX, SEPTIN9, SPTBN1, UTRN, UBL5, RBBP4, SOCS1, S100A7, FASN, S100A10, HNRNPM, ULK3, RPS23, SNRNP70, CPNE1, KPNB1, OXSR1, STK10,
DAPK3, STAT3, SEC23A, PKLR, DYNC1LI2, MLEC, MAPKAPK2, PRKACA, TPM2, PFDN2, IGF2R, AK2, CSNK1A1L, SIN3A, HSPB1, ITGAV, AKR1C1, RPL36, DDX39B, CLTCL1, CAMK1D, AP2A1, SNRPD3, NPEPPS, ELAVL1,
PRKAB1, TMPO, RPL26, ABCF1, EFTUD2, MAP4, PHF5A, RACGAP1, EIF3C, MDH2, KLB, RPL17, FLOT2, MRPS6, ARPC3, SLC25A13, IMPDH2, CBLB, PKP1, DNMT1, PKM, AFDN, NECAP2, VIM, GNB2,
GAPDH, PRKCSH, MYBBP1A, POLR2C, GPRC5A, DIAPH1, YWHAZ, VDAC3, SYK, SUMO2, RCHY1, FIS1, MYO18A, CKAP4, LMO7, CDC73, XPO1, ITK, FER, SNRPA, RAB1A, KRT31, TKT, EIF3B, AGRN,
NOP2, KRT4, SMARCD1, ACACA, ARL2, EMD, ITGB4, EIF3E, RHOC, PRKAA1, PPIA, LGALS1, TTN, TUBB4B, ACAD9, PKP3, MYH9, PRMT5, GOT1, HSD17B4, BANK1, RAD17, RPS11, RBMX, CAPZA1,
TFAM, DDOST, EIF3G, IDH2, VPS28, SEC24C, PRDX3, ATP5F1A, EEF2, H1-0, PRKAG1, SNU13, ACOT13, ITGA2, TGM2, MRPS23, RPA1, PCNA, CACNA1S, SRI, COL17A1, LAMB2, AP2M1, COASY, PSMA7,
FAU, APOBEC3C, SF3A1, RPL10, KRT73, VPS26A, CAND1, S100A9, ZYX, MAPRE1, FGA, ARF1, CAMKK2, GMPS, UBXN1, UBASH3A, TAGLN2, SNRPE, MAP3K11, UACA, PDAP1, COLGALT1, SVIL, UGDH, SQSTM1,
RPLP2, RPS24, NUCLEOLIN, PPP2CA, EIF3L, PSMA4, RPSA, EIF3A, PRPF6, H4C6, MACROD1, MATR3, MRPS34, EIF4G3, SUMO3, EEF1D, RAF1, TOP2A, KRT5, CS, RPL14, S100A11, DDX18

Gene set: KRT18
keratin 18, type I. KRT18 encodes the type I intermediate filament chain keratin 18. Keratin 18, together with its filament partner keratin 8, are perhaps the most commonly found members of the intermediate filament gene family. They are expressed in single layer epithelial tissues of the body. Mutations in this gene have been linked to cryptogenic cirrhosis. Two transcript variants encoding the same protein have been found for this gene. [provided by RefSeq, Jul 2008] (NCBI Entrez Gene Database, 3875)
Link: http://www.ncbi.nlm.nih.gov/gene/3875
